# UC-K12-3 iModulon

Organism: Escherichia coli K-12 MG1655
Source: iModulonDB, dataset modulome
Method: independent component analysis of an RNA expression compendium
Expression variance explained: 0.35%

Member genes:
- gmhB (b0200): D-glycero-beta-D-manno-heptose-1,7-bisphosphate 7-phosphatase [Nucleotide transport and metabolism]
- zapC (b0946): cell division protein ZapC [Cell cycle control, cell division, chromosome partitioning]
- rmf (b0953): ribosome modulation factor [Translation, ribosomal structure and biogenesis]
- wrbA (b1004): NAD(P)H:quinone oxidoreductase [Function unknown]
- icd (b1136): isocitrate dehydrogenase [Energy production and conversion]
- yciU (b1248): DUF440 domain-containing protein YciU [Function unknown]
- ydgH (b1604): DUF1471 domain-containing protein YdgH [Function unknown]
- ydhQ (b1664): adhesin-like autotransporter YdhQ [Cell wall/membrane/envelope biogenesis]
- yeaC (b1777): conserved protein YeaC [Function unknown]
- eda (b1850): KHG/KDPG aldolase [Carbohydrate transport and metabolism]
- yecA (b1908): UPF0149 family protein YecA [Energy production and conversion]
- tcyJ (b1920): cystine ABC transporter periplasmic binding protein [Amino acid transport and metabolism]
- yodC (b1957): protein YodC [Function unknown]
- glf (b2036): UDP-galactopyranose mutase [Translation, ribosomal structure and biogenesis]
- yeiH (b2158): conserved inner membrane protein YeiH [Function unknown]
- narP (b2193): DNA-binding transcriptional dual regulator NarP [Transcription]
- elaA (b2267): putative N-acetyltransferase ElaA [Function unknown]
- yfdY (b2377): DUF2545 domain-containing protein YfdY [Function unknown]
- rimM (b2608): ribosome maturation factor RimM [Translation, ribosomal structure and biogenesis]
- ygaM (b2672): DUF883 domain-containing protein YgaM [Function unknown]
- ygiV (b3023): DNA-binding transcriptional repressor YgiV [Transcription]
- yraQ (b3151): permease family protein YraQ [Function unknown]
- yhdH (b3253): acrylyl-CoA reductase [Energy production and conversion]
- pabA (b3360): aminodeoxychorismate synthase subunit 2 [Amino acid transport and metabolism]
- rbsD (b3748): D-ribose pyranase [Carbohydrate transport and metabolism]
- nsrR (b4178): DNA-binding transcriptional repressor NsrR [Transcription]

Function: Unknown
Category: Unknown
